Structure: upper jaw tooth epithelium
Species: Mus musculus
Database: Alliance of Genome Resources curated wild-type expression
Identifier: EMAPA:32865
Parent terms: is a upper jaw epithelium; is a tooth epithelium; part of upper jaw tooth
Child terms with annotated genes: upper jaw incisor epithelium (40); upper jaw molar epithelium (51); upper jaw tooth enamel organ (37); upper jaw tooth dental lamina (4)
Aspect: anatomical structure

Genes expressed here (1):
- Shh (sonic hedgehog signaling molecule): (TS21, RNA in situ) PMID:9655803

Further genes annotated to more specific terms (70):
Slitrk6, Notch2, Nectin2, Nog, Irf6, Lef1, Gnrh1, Cdh1, Fbln1, Hhip, Tfap2a, Slc26a2, Pcna, Ptch1, Ptch2, Tgfb1, Sost, Bmp6, Grem1, Prnp, Xbp1, Bmp4, Bmpr1a, Bmp2, Runx1,
Cdkn1a, Ppp3ca, Hey1, Itgb5, Gas1, Pcdhga12, Crabp2, Kit, Amelx, Nectin4, Dact2, Myc, Irx1, Pgk1, Dlx3, Msx2, Tnfrsf19, Chrd, Alcam, Dlx5, Nectin1, Tfap2b, Edar, Sox2, Aldh1a1,
Dusp6, Ctnnb1, Kctd1, Yeats4, Lfng, Nectin3, Bmpr1b, Hey2, Tbx1, Reln, Ppp3r1, Wnt10a, Fgf4, Gli2, Jup, Wnt10b, Gtf2ird1, Dlx2, Ppp3cb, Pitx2
